Organism: Homo sapiens
Source: ChEA3 tissue library, fibroblast
Content: genes co-expressed with the factor in samples of this tissue

Co-expressed genes (300):
CEBPD, PNRC1, PER1, SERPING1, KIF26B, FOSB, GGT5, IL1R1, CHST15, GUCY1A1, AHR, C11orf96, SOCS3, ATF3, NR4A3, TRPS1, RORA, TGFB3, RASD1, REPS2, FMOD, COL3A1, GASK1B, ZEB2, GLIS3,
PDE4D, ADAMTS2, STUM, ZFHX3, MAP3K8, EGR3, FOSL2, PHF21A, LAMA2, OR2I1, FOXO3, NR4A1, C1RL, CEBPB, UBD, C1S, SPARCL1, LAMA4, NFKBIZ, GUCY1B1, TRANK1, HOXC12, NFIL3, JUN, FMO1,
ZFP36, FOS, GAS1, SPON1, PTPRE, PI15, WNT5A, DENND2B, THBS2, VPS13C, STAT3, C1R, NCOA7, ENPEP, FAM20A, SMARCA2, CSRNP1, APOL6, VGLL4, TSPAN7, ANGPTL2, CRISPLD2, CREBRF, BCL6, HIVEP2,
ANTXR1, XIRP1, KDM6B, YPEL2, PDGFRA, FAT4, CXCL2, IRF8, PDGFRB, SLAMF8, H6PD, JUNB, ATXN1, AEBP1, EVL, LCP2, RUNX1, MIA3, C4A, CDR1, TCIM, BHLHE40, PLA2R1, HIPK3, SETBP1,
HR, PARP14, OSMR, DDR2, ELF1, REV3L, PALM2AKAP2, PLCL1, SOD2, OLFML2B, NID1, BMP8B, GEM, MPDZ, ASH1L, BMF, NKD2, TNFAIP3, GBP2, SH3PXD2B, PAPLN, BLTP1, ABCA6, PLXDC1, LAMB1,
TYMP, OGT, NR4A2, KDM7A, TCP11L2, PFKFB3, PLEKHG1, CTSO, NAMPT, IL6ST, ZSWIM4, CYP7B1, CXXC4, CH17-472G23.4, ROR2, PTGDR, BAZ2A, GUCY1A2, ROBO1, TWIST1, NFATC2, C2, EGR1, SBF2, DUSP1,
FMO2, CACNA1C, GBP5, TDO2, PDZRN3, PDE4DIP, DTX1, LYST, PRICKLE2, SBNO2, HLA-E, PTPN13, IER3, CXCL13, MMP7, MAML2, EPSTI1, RP11-47G11.2, TANC1, STEAP2, TNFSF10, C3, RNF144A, FNDC3B, CX3CL1,
PTGFRN, SIK2, MXRA5, ZNF37A, CREG1, PPP1R15B, RGPD5, SYNE1, LSAMP, TEX101, PDE3A, VEGFA, UNC5C, RUFY3, PTPRM, CH507-42P11.8, C4B, ECM2, IRAK3, ZBED6, PRKG1, CIMAP1B, TSHZ2, CFH, SHOX2,
RNF19B, CXCL9, MTCO1P15, NOD2, EDNRA, EVC, A2M, BARX1, JUND, SERPINF1, APBB2, CCN4, DDIT4, KMT2C, NBR1, LMCD1, WDFY3, EGFL6, TNS3, COL5A2, TSPAN11, MAN1A1, JAK1, SLFN5, PRDM1,
FNDC1, SASH3, DAAM2, PLSCR4, SULF2, TNS2, BNIP3L, ADAMTS12, IFI16, TCF4, ZC3H12C, TPCN1, ARHGAP5, TET2, SECISBP2L, NRXN2, MLLT6, ZBTB16, GAS7, COL15A1, LUM, ERAP1, PEAK1, HERC1, LMBR1L,
GPCPD1, SDK1, PCNX1, C1QTNF6, NID2, ZC3H11A, ADAMTS4, LST1, POU2AF2, LGALS9, PDK4, HECA, MMP11, MYCBP2, VDR, THRA, ALDH1L2, ZFP36L1, TSC22D3, APOL3, CD302, ITGAV, COL6A5, MTUS1, HLA-V,
THNSL2, HLA-F, COL10A1, ZSWIM8, CEMIP, ARNT, OR13I1P, FBXO32, PIK3R1, KREMEN1, STAT2, KLHL24, CRY2, PLD1, CTDSP2, RNF150, C1QTNF1, BOC, ZDBF2, NDRG1, SETX, ELK4, RNF213, TSHZ1, KDM3A

Transcription factor: KLF9 (KLF transcription factor 9)
